ZBTB8A (zinc finger and BTB domain containing 8A)
Homo sapiens, ChEA3 tissue library, retina

Content: genes co-expressed with the factor in samples of this tissue

Co-expressed genes (300):
ZBTB8B, MCPH1, C2orf92, XKR4, LCN15, LRRD1, MCM9, FAM221A, GTSF1, SFXN2, ATP6AP1L, PCDHB1, PGBD2, AC024560.3, ADAT2, KCTD19, SCML4, PDE10A, TECRL, MYCBPAP, ZC3H12D, ELAPOR1, RP11-157L3.11, TMEM213, SUCLG2P4,
DNAH12, EYA3, ZNF891, KLF8, IKZF3, ZNF445, GK5, RP11-15G8.1, C12orf56, CFAP74, RP11-551L14.4, LHFPL5, ABCB4, FIRRM, SYCP1, XRCC2, CLEC2D, CCDC162P, PDE3B, FBXW12, F2RL3, AP006285.1, AP006285.2, MGAT4C, TPH2,
B4GALNT2, FFAR2, DUSP19, SLC14A2, PRRG3, ACBD7, UGT2A1, TRAPPC3L, TMC2, ITK, PXYLP1, MRPS17P1, ZNF66, SPMIP5, CHMP1B2P, RP11-64D22.1, TMEM236, SHISAL2A, ACSBG1, PLA2G4D, MTCYBP14, KLK2, ARHGEF38, RPL23AP82, PLIN5,
IL5RA, ANKRD20A4P, LST1, IL21R, MGAT4EP, SPATA17, CCDC90B, IGFL2, CCNYL2, MOGAT3, RP11-2I17.1, UGT1A1, PRDM14, EFHC1, KLRK1, ANKS4B, CLLU1, ZNF667, FAM106A, CYP1A2, HTR3B, RP11-58E21.1, FER1L5, USP17L11, DNTTIP2,
ASB4, RP11-507M3.1, RGS13, FUT2, ZNF665, ZNF286B, CORIN, NEK5, SPC25, RP5-1000K24.2, TRIM73, ADH4, EP400P1, CYLC2, PPP5D1P, DELEC1, RP11-848G14.5, IRAK1BP1, ARL10, ANKRD20A3P, ODF2L, CD180, CFAP251, SPRYD4, IL12RB1,
SCRG1, SCIMP, TMEM116, TMPRSS12, GOLGA2P11, CDK4P1, LRRC74B, RNF125, CCR4, AL354828.1, GALR1, ZCCHC4, AL596220.1, DNASE1L3, CSPG4P12, ANKLE1, FPGT-TNNI3K, AC156455.2, ALG11, TCEANC2, TMEM78, OR7A5, SMIM8, CCL22, RP5-1198O20.5,
CYB5R4, ERVW-1, MX2, ZNF527, IQCF1, METTL8, SRD5A1, SLC19A3, NXNL2, KIN, ENPP7P8, CFAP69, KLRG1, ZNF675, AP4S1, VWA5B1, CCDC38, BCL2L14, DLEU1, C2orf81, RP11-346I3.2, METTL6, CATIP, ATP5MGL, FAM180B,
IZUMO1, ANKRD44, CEP43, ANKRD20A5P, LECT2, MS4A2, FBXO24, SEPTIN7P2, SLC35E3, CCL5, RP11-111M22.2, RPP14, EFCAB11, RP3-499B10.3, SLC25A34, LPO, ACSM2B, STRC, RP3-449O17.1, CPN2, GTF2IRD2, VNN3P, RP11-402K9.1, MACC1, RPS6KA5,
OR11A1, RP11-10O17.1, ZNF37BP, RP11-307A17.2, FAM153B, FBXO40, CATSPERB, CD226, CCL16, ASPA, FFAR4, RP11-229P13.2, MEFV, GDPGP1, CFAP299, PCDHA4, SNX29P2, LINC02898, HSH2D, MS4A10, C10orf53, LIN28A, CTD-2369P2.10, FCN1, C5AR2,
ZNF383, CTCFL, TAC4, TAMM41, INSL6, KIAA2012, CIBAR2, SPINK9, ZNF169, NFX1, AC073065.3, DNAH10, RP11-797H7.1, INTU, ZKSCAN3, USP33, LILRA2, ZNF19, PGM5P2, TPTE2, CRIPAK, HACD4, AICDA, MARK2P4, TRPV3,
AC007040.11, BST1, TMPRSS13, AP003068.18, FAM124B, BCL2L15, MTAP, HELB, RP11-504P24.3, HSD17B13, RP11-9J18.1, FGF13, MC2R, PABPC1P11, EFCAB5, POTEI, HERC2P5, PDZD9, SPP2, RP11-466F5.6, AGBL1, RP11-362F19.2, CTD-3088G3.8, LAX1, CCDC122,
ORC4, RP11-153M7.3, BTNL9, ZNF519, AP002962.1, TOGARAM2, PLEKHA8P1, BX004987.1, FER, CYP27C1, ADAM29, CD22, ZNF273, CCDC144BP, POTEC, RP11-147I3.1, TSEN2, FAM153CP, VPS13B, PLG, KRT26, PLA2G7, HERC2P8, BEST3, ZSCAN30
